StemCell_Matushansky08_886genes
Homo sapiens, GeneSigDB

Supplemental Table 1. A list of genes minimizing those that reflect maturation differences by looking at those that are significantly (false discovery rate  <0.1) differentially expressed between various days in their maturation and those differentially expressed between different types of fat tissue

Tissue: Stem Cell
Study organism: Human
Platform: affy_U133A
Source paper: PMID 18310505, TableS11

Genes (730):
ADD3, NFYC, GRK3, NUSAP1, COL5A2, NUP43, COL3A1, MMD, ZIC1, EIF2S1, PRPSAP2, SEPTIN8, RGL1, PICALM, HMMR, AC003029.1, UBE2H, DMAC2L, ZFAND5, PARVA, HMGB3, DSG2, MT1G, MTO1, NCAPG,
NAB2, TNS1, PTGER3, ADH1B, PNP, GCLM, HADH, RDH5, TK1, AP3M2, TMEM230, SMC2, METTL3, HBG2, DDX49, CHEK1, NQO2, ACAT1, S100A12, RAD51AP1, CDV3, ALDH2, PON1, MANF, HBA1,
SUZ12, BRD8, RIDA, CIDEA, TRA2B, GBA1, SOCS2, POLQ, IRS2, NOC3L, ZNF692, SEC24D, SOD1, NDC80, CCNT2, PTPRD, HCAR3, SPSB1, S100A1, PLAG1, TCF3, PLAAT4, DSN1, YES1, VDAC1,
RFX5, SPIDR, RAD17, RBM4B, ECPAS, MAP2K6, AC124890.1, H3-3B, PDCD4, CDK4, YEATS4, ABHD10, ZNF93, FHL1, C1orf174, SPAG9, CCN5, OGG1, UGP2, PBK, LAGE3, SPATS2, PDIA4, THBD, SORBS1,
PGRMC1, RSRP1, GIN1, DVL2, WDR6, PPP3CB, CIT, LIPE, PMEPA1, PCDH9, RPRD2, DLK1, MARCHF2, VRK3, EFNA4, PYCR1, TASL, CAPN6, SRSF4, HIGD1A, RGS1, SHMT2, ENTR1, MTARC1, SEPTIN6,
C1orf115, HMG20A, RHOQP2, CKMT1A, PCLAF, ATF7IP, TMEM156, C11orf24, COL4A5, KIF11, SDC1, AFG2B, EEIG1, COPB1, MANEA, UBE2D2, SMOX, GALC, NUP133, RRM2, NOL8, PPP2R1B, SOCS3, INTS7, ASIC1,
EIF1, CSDE1, SLC19A3, S100B, FERMT2, RPAP3, PRPS2, INTS8, EPM2AIP1, NSUN5, MED20, HTR2A, ARPP19, FAM53B, EMC3, GNAI1, MAFF, METTL1, SMARCC1, RBL1, TSFM, CLK2, ACAP2, C2CD3, PDCD11,
EPAS1, CAVIN1, IL11RA, IL1R1, CCND2, SON, GPX4, SOX9, KNOP1, CMKLR1, TYMS, STAC, FZD7, ZNF200, CD302, APAF1, PERP, RBPMS, C6, ADAMTS1, ADCY7, AURKA, DCLRE1C, ZNF267, DDOST,
CFLAR, OS9, CHTOP, PLAAT3, POLD2, PSMA7, CREBZF, CEP55, URI1, GEMIN2, EFS, MFAP2, CD22, THG1L, OXSM, MYBL1, AL121833.1, PIAS3, TMEM183A, CCNA2, TIAM1, SULT1C2, PCYOX1L, PSMC3, PEMT,
PIPOX, MPZL1, IFNGR2, ZNF292, TOP2A, FAH, OSBPL1A, FOXD1, CSN1S1, ASB1, MYC, RGCC, FBXO22, NECAP2, LIMCH1, TKT, FOSL2, TRO, ITSN1, ARHGAP11A, AC159540.1, CRK, OGT, AGPAT2, PARPBP,
RPS19, EVL, VPS9D1, ACO1, ANP32E, GBF1, ATP7A, MCM4, ATF5, GGCT, ACSL1, MAOA, BLNK, CDK20, BARD1, CXCL2, RNGTT, GRPEL1, CCT2, UFL1, GNAO1, MTF2, TESK1, ECHDC3, FMR1,
LAX1, NQO1, MIR671, PGF, SLC29A1, TMEM163, ZNF107, PGD, DCP2, CD28, MED14, GUSBP1, PLOD2, QKI, NPM3, MAP7D1, IKBKB, SUPT5H, IL6, ARHGAP4, PCDH7, GLT8D1, HNRNPA1, PFKFB3, TPD52,
GGA1, RAB15, SP3, BMPER, AC012652.1, MIS18A, FER1L4, PGK2, DOCK10, ITGB1BP1, TUBB6, WASF3, NCOA3, SKA1, PTEN, PLXNA3, MAD2L1, IGHA1, CDK14, ZWILCH, DAPP1, PTK7, ANXA3, MAGED4, SERPINE2,
RECQL, ACACB, DEPP1, GLUL, FAS, GABARAPL1, SLC25A16, CXCL13, COL5A1, TNNI3K, HJURP, ADORA2B, EYA1, MELK, ZFYVE16, MKI67, TDG, BAG3, ZBTB39, LIG1, AP1G1, ZNF184, RMI1, GINS2, TRANK1,
BUB1, TSPAN3, C5orf15, ASPM, WNT5A, MT1M, TEFM, GPHRB, TMED9, KCTD5, NCSTN, RNF8, ATP9A, DNMT3B, IGHG1, SEC23B, EZH2, TIMM8A, RP4-604K5.1, NEMP1, AC005522.1, CD47, LEP, LAMP2, DTL,
ABHD5, PHTF2, DENND2B, PRMT2, POLE2, DDR1, STAG2, SLC31A2, HOXC4, ZNF623, ITM2C, STAT3, CUL7, UBE2D3, PASK, Y_RNA, MYO1C, NNAT, ABRAXAS2, ITPKC, SPX, CX3CL1, KLF6, MXRA7, VCAN,
EPHB3, SLC35G2, CLEC4A, GSN, UVRAG, HSPA13, TLK1, SSX2IP, LYPLA1, PMM1, JUNB, CYB5A, CDT1, TSPAN8, STBD1, GMNN, ICAM1, ST6GALNAC4, FABP7, FCF1, PAFAH1B1, DHRS12, CALM1, BUB1B, STX11,
CTR9, MGAT2, BMP2K, LINC00312, PHF8, GPD1L, KIF2C, GYG2, PNISR, DDX46, SAXO6, RXRA, PEX5, IQCK, TAS2R9, BAG1, DNAJC9, AVIL, SPTBN1, SELE, DLEU2, ARHGEF9, GNG7, FEN1, FADS3,
RUSC1, FZD2, VAMP3, MIA2, SYNRG, ORC6, ADGRF5, RAB3GAP1, GCLC, POGLUT2, LUC7L3, SEPTIN10P1, SUCLG1, TUBB2B, EEF1AKMT3, IRS4, SYDE1, MCM2, ZBED5, FRS2, IL9R, ZNF334, ZNF492, ZMAT3, RTN4,
GPC5, ARMCX5, HBB, KNTC1, TM2D1, CTNNAL1, XDH, FIRRM, PLK4, TXNL4B, DCAF15, AGMAT, TRAF3IP3, DMTN, CENPU, GRIN2B, ID4, CDC6, SLC35E3, CABYR, KPNB1, LMCD1, MAOB, RNASE4, TUBB4B,
TOPBP1, CKAP2, WIPF1, KDM2A, PRELP, SH3GL2, YBX3, CAT, MARCKSL1, POLR3D, SOX17, MAT2A, PIGN, PFKFB1, TATDN2, CORT, DDX23, RABGAP1L, POLR3B, STON1, KCTD7, BRCA2, HAUS5, BCL7B, POLG2,
PPM1A, FIP1L1, ADGRG1, RETSAT, NPAT, PDE3B, TUBD1, HMGN1P26, CENPF, APOBEC3C, PAGR1, ERP29, CA12, COL1A1, SERP1, TSPAN31, BNIP3L, WNT5B, MT1E, GLMN, FAM216A, SFXN1, PTPN11, DUSP10, NEFM,
SHCBP1, ELMO2, MCM5, ARMCX6, CDK10, PIGP, TACC1, EXTL2, AHNAK, TJP2, CYP27B1, CDKN2A, RPS10P2, C2CD2, KLF4, KHDC4, ESD, KDM6A, UBE2A, EIF2AK3, ZFP30, TOP3A, ZWINT, ZZZ3, COL13A1,
PALM2AKAP2, CALM3, ZNF573, MARCKS, RASIP1, SLCO4A1, BIRC7, P3H4, SLC35B1, GLYAT, SLC7A11, CSF3, SLC2A10, GPR107, IGLV3-10, RCN3, PPP6R2, DLC1, PEX12, CHPF, NUCB2, MBD4, CNTNAP2, POLR2E, ANG,
ATM, ETS2, PPIP5K2, UBE2B, CALB2, S100A8, NSUN5P1, TIA1, U6, CIDEC, PEG10, TM4SF1, TBC1D5, AE000659.5, SUCO, HEMK1, FNIP1, MYOC, TXNDC15, DZIP1, GPX7, PPP6C, CDK1, CYP2E1, HEBP2,
FANCI, ETF1, B3GALNT1, KIF20B, ATP5F1C, SLC6A14, BIRC5, SPAG4, SMC4, TPX2, TMED3, CENPQ, PECR, SMAD2, CLGN, ANKRD12, SSR1, RFC5, YEATS2, MSL3, MARS1, SEC23IP, DCK, AQP7, CACYBP,
ZNF248, RN7SK, DNAJB1, CDC23, ADAMTS9, SLC66A2, PRC1, RDX, NAGA, DGCR2, HSPB7, TNIP1, EPB41L4B, PCNX4, SETDB1, LDLR, IL6ST, TRMU, AVPI1, TMEM45A, FKBP10, C4B, TMF1, GGA2, ZNF551,
SIPA1L3, CDC25B, THBS1, AMBRA1, RP11-57A19.3, MIIP, FOXO3, BTAF1, EIPR1, DNAJC16, VTI1B, RACGAP1, HS2ST1, CSF3R, PKNOX2, KIF20A, KIF23, E2F8, MRM2, GALE, ZNF227, CPSF6, FOLH1, CLCA2, KAZALD1,
NDUFB8, DFFB, ARL6IP4, WNK1, KLF11, AZGP1, LGALS3, SNN, METTL18, BMP2, CTDSP2, MCAM, ORC5, ARHGEF15, RHOQ, LSM5, SUMO2, RABEP2, MAGEF1, TM7SF2, TFPT, MDM2, LRP8, APOBEC3B, ID1,
GDF11, BTN3A1, MAN1B1, CEP57, SAA1
